GO term: 5'-3' DNA helicase activity
Species: Macaca mulatta
Database: Gene Ontology annotations
Description: Unwinding a DNA helix in the 5' to 3' direction, driven by ATP hydrolysis.
Identifier: GO:0043139
Synonyms: 5' to 3' DNA helicase activity; ATP-dependent 5' to 3' DNA helicase activity; ATP-dependent 5'-3' DNA helicase activity
Parent terms: is a DNA helicase activity
Aspect: molecular function
Evidence codes: IBA biological aspect of ancestor; IEA electronic annotation

Genes annotated directly (2):
- HELB (DNA helicase B): enables, IBA; IEA
- IGHMBP2 (immunoglobulin mu DNA binding protein 2): enables, IBA; IEA

Genes annotated directly: enables, IEA (10):
- PIF1 (PIF1 5'-to-3' DNA helicase)
- SETX (senataxin)
- DDX11 (DEAD/H-box helicase 11)
- ZGRF1 (zinc finger GRF-type containing 1)
- TWNK (twinkle mtDNA helicase)
- DNA2 (DNA replication helicase/nuclease 2)
- BRIP1 (BRCA1 interacting helicase 1)
- SLC25A16 (solute carrier family 25 member 16)
- UPF1 (UPF1 RNA helicase and ATPase)
- ERCC2 (ERCC excision repair 2, TFIIH core complex helicase subunit)
